AK5
Homo sapiens, Harmonizome dataset Pathway Commons Protein-Protein Interactions

adenylate kinase 5. This gene encodes a member of the adenylate kinase family, which is involved in regulating the adenine nucleotide composition within a cell by catalyzing the reversible transfer of phosphate groups among adenine nucleotides. This member is related to the UMP/CMP kinase of several species. It is located in the cytosol and expressed exclusively in brain. Alternatively spliced transcript variants encoding distinct isoforms have been identified for this gene. [provided by RefSeq, Jul 2008] (NCBI Entrez Gene Database, 26289)

Link: http://www.ncbi.nlm.nih.gov/gene/26289
Set type: interacting protein
Association: protein-protein associations from low-throughput or high-throughput protein-protein interaction data
Measurement: association by data aggregation

Genes (9):
UGDH, INTS15, YWHAZ, CPNE6, TRIM46, RNF114, CEBPA, NUCKS1, STRN4
